Organism: Schizosaccharomyces pombe
Source: PomBase single-locus phenotype annotations

Genes whose perturbation gives this phenotype (2):
- ckb1 (CK2 family regulatory subunit Ckb1): ckb1delta (deletion, Chromatin immunoprecipitation experiment) PMID:19136623
- sir2 (histone deacetylase, Sirtuin family, NAD-dependent Sir2): sir2delta (deletion, reporter gene assay) PMID:12867036

Phenotype: decreased histone H3-K9 methylation at centromere inner repeat during vegetative growth
A cellular process phenotype observed in the vegetative growth phase of the life cycle in which methylation of lysine at position 9 of histone H3 occurs to a lower extent than normal at the centromere inner repeat.
Identifier: FYPO:0008200
Parent terms: is a decreased histone H3-K9 methylation during vegetative growth
